cytoplasm organization
Rattus norvegicus, Gene Ontology annotations

A process that is carried out at the cellular level which results in the assembly, arrangement of constituent parts, or disassembly of the cytoplasm. The cytoplasm is all of the contents of a cell excluding the plasma membrane and nucleus, but including other subcellular structures.

Identifier: GO:0007028
Synonyms: cytoplasm organisation
Parent terms: is a cellular component organization
Child terms with annotated genes: vitellogenesis (4); germ plasm assembly (4)
Aspect: biological process
Evidence codes: ISO sequence orthology

Genes annotated directly: acts upstream of or within, ISO (7):
- Capza3 (capping actin protein of muscle Z-line subunit alpha 3)
- Ccdc183 (coiled-coil domain containing 183)
- Kif5b (kinesin family member 5B)
- Naglu (N-acetyl-alpha-glucosaminidase)
- Padi6 (peptidyl arginine deiminase 6)
- Rrn3 (RNA polymerase I transcription factor RRN3)
- Tfcp2l1 (transcription factor CP2-like 1)

Further genes annotated to more specific terms (8):
Etv6, Fosl1, Pld6, Sos1, Tdrd5, Tdrd6, Tdrd7, Zmiz1
